Organism: Mus musculus
Source: Enrichr library Azimuth 2023
Set type: marker genes of a cell type
Resource: https://azimuth.hubmapconsortium.org/

Genes (9):
Pthlh Grpr Prox1 Igf1 Lin7a Alcam Pde3a Astn2 Crh

Gene set: Mouse Motor Cortex-cross-species cluster-Vip+ GABAergic Neuron 3
